Organism: Homo sapiens
Source: MSigDB 2026.2.Hs, GO biological process

Members (141):
- ABCD1 (ATP binding cassette subfamily D member 1)
- ABCD2 (ATP binding cassette subfamily D member 2)
- ABCG1 (ATP binding cassette subfamily G member 1)
- ABCG4 (ATP binding cassette subfamily G member 4)
- ABHD5 (abhydrolase domain containing 5, lysophosphatidic acid acyltransferase)
- ABHD6 (abhydrolase domain containing 6, acylglycerol lipase)
- ACSL3 (acyl-CoA synthetase long chain family member 3)
- ADIPOQ (adiponectin, C1Q and collagen domain containing)
- ADIPOR1 (adiponectin receptor 1)
- ADM (adrenomedullin)
- ADORA1 (adenosine A1 receptor)
- ADRB3 (adrenoceptor beta 3)
- AGT (angiotensinogen)
- AGTR1 (angiotensin II receptor type 1)
- AKT1 (AKT serine/threonine kinase 1)
- AKT2 (AKT serine/threonine kinase 2)
- ANGPTL3 (angiopoietin like 3)
- APOA1 (apolipoprotein A1)
- APOA2 (apolipoprotein A2)
- APOA4 (apolipoprotein A4)
- APOA5 (apolipoprotein A5)
- APOC2 (apolipoprotein C2)
- APOE (apolipoprotein E)
- APOH (apolipoprotein H)
- AVP (arginine vasopressin)
- AVPR1A (arginine vasopressin receptor 1A)
- BMP6 (bone morphogenetic protein 6)
- CAPN2 (calpain 2)
- CD74 (CD74 molecule)
- CES1 (carboxylesterase 1)
- CGA (glycoprotein hormones, alpha polypeptide)
- CHP1 (calcineurin like EF-hand protein 1)
- CLSTN3 (calsyntenin 3)
- CNEP1R1 (CTD nuclear envelope phosphatase 1 regulatory subunit 1)
- CPT1A (carnitine palmitoyltransferase 1A)
- CREB1 (cAMP responsive element binding protein 1)
- CREBL2 (cAMP responsive element binding protein like 2)
- CTDNEP1 (CTD nuclear envelope phosphatase 1)
- CYP7A1 (cytochrome P450 family 7 subfamily A member 1)
- DAB2 (DAB adaptor protein 2)
- DAGLB (diacylglycerol lipase beta)
- DGAT2 (diacylglycerol O-acyltransferase 2)
- DGKH (diacylglycerol kinase eta)
- DISP3 (dispatched RND transporter family member 3)
- EDN1 (endothelin 1)
- EDN2 (endothelin 2)
- EEF1A2 (eukaryotic translation elongation factor 1 alpha 2)
- ELOVL5 (ELOVL fatty acid elongase 5)
- ENPP7 (ectonucleotide pyrophosphatase/phosphodiesterase 7)
- FABP3 (fatty acid binding protein 3)
- FAM120A (family with sequence similarity 120 member A)
- FAM120A2P (family with sequence similarity 120A2, pseudogene)
- FGF1 (fibroblast growth factor 1)
- FSHB (follicle stimulating hormone subunit beta)
- GDF15 (growth differentiation factor 15)
- GHSR (growth hormone secretagogue receptor)
- GNAI1 (G protein subunit alpha i1)
- GPIHBP1 (glycosylphosphatidylinositol anchored high density lipoprotein binding protein 1)
- GPLD1 (glycosylphosphatidylinositol specific phospholipase D1)
- HSD17B13 (hydroxysteroid 17-beta dehydrogenase 13)
- HTR2A (5-hydroxytryptamine receptor 2A)
- HTR2B (5-hydroxytryptamine receptor 2B)
- HTR2C (5-hydroxytryptamine receptor 2C)
- IFNG (interferon gamma)
- IL1B (interleukin 1 beta)
- INS (insulin)
- IRS1 (insulin receptor substrate 1)
- IRS2 (insulin receptor substrate 2)
- KAT2B (lysine acetyltransferase 2B)
- KAT5 (lysine acetyltransferase 5)
- KLHL25 (kelch like family member 25)
- KPNB1 (karyopherin subunit beta 1)
- LDLR (low density lipoprotein receptor)
- LDLRAP1 (low density lipoprotein receptor adaptor protein 1)
- LPGAT1 (lysophosphatidylglycerol acyltransferase 1)
- MAPK1 (mitogen-activated protein kinase 1)
- MBTPS2 (membrane bound transcription factor peptidase, site 2)
- MC2R (melanocortin 2 receptor)
- MFSD2A (MFSD2 lysolipid transporter A, lysophospholipid)
- MID1IP1 (MID1 interacting protein 1)
- MIR182 (microRNA 182)
- MIR29B1 (microRNA 29b-1)
- MIR96 (microRNA 96)
- MLST8 (MTOR associated protein MLST8)
- MLXIPL (MLX interacting protein like)
- MLYCD (malonyl-CoA decarboxylase)
- MTLN (mitoregulin)
- MTOR (mechanistic target of rapamycin kinase)
- NR1D1 (nuclear receptor subfamily 1 group D member 1)
- NR1H2 (nuclear receptor subfamily 1 group H member 2)
- NR1H3 (nuclear receptor subfamily 1 group H member 3)
- NR1H4 (nuclear receptor subfamily 1 group H member 4)
- NR5A2 (nuclear receptor subfamily 5 group A member 2)
- PAQR3 (progestin and adipoQ receptor family member 3)
- PCK1 (phosphoenolpyruvate carboxykinase 1)
- PITPNM1 (phosphatidylinositol transfer protein membrane associated 1)
- PITPNM2 (phosphatidylinositol transfer protein membrane associated 2)
- PLA2G3 (phospholipase A2 group III)
- PLA2G6 (phospholipase A2 group VI)
- PLAA (phospholipase A2 activating protein)
- PLCH2 (phospholipase C eta 2)
- PLIN5 (perilipin 5)
- PNPLA2 (patatin like domain 2, triacylglycerol lipase)
- POMC (proopiomelanocortin)
- POR (cytochrome p450 oxidoreductase)
- PPARA (peroxisome proliferator activated receptor alpha)
- PPARD (peroxisome proliferator activated receptor delta)
- PPARG (peroxisome proliferator activated receptor gamma)
- PPARGC1A (PPARG coactivator 1 alpha)
- PRKAA1 (protein kinase AMP-activated catalytic subunit alpha 1)
- PRKACA (protein kinase cAMP-activated catalytic subunit alpha)
- PRKCD (protein kinase C delta)
- PTGS2 (prostaglandin-endoperoxide synthase 2)
- QKI (QKI, KH domain containing RNA binding)
- RAB38 (RAB38, member RAS oncogene family)
- RDH10 (retinol dehydrogenase 10)
- RPTOR (regulatory associated protein of MTOR complex 1)
- RXRA (retinoid X receptor alpha)
- SCAP (SREBF chaperone)
- SCARB1 (scavenger receptor class B member 1)
- SCP2 (sterol carrier protein 2)
- SCT (secretin)
- SIRT2 (sirtuin 2)
- SIRT3 (sirtuin 3)
- SIRT4 (sirtuin 4)
- SLC27A1 (solute carrier family 27 member 1)
- SLC45A3 (solute carrier family 45 member 3)
- SORBS1 (sorbin and SH3 domain containing 1)
- SPATA18 (spermatogenesis associated 18)
- SPHK2 (sphingosine kinase 2)
- SREBF1 (sterol regulatory element binding transcription factor 1)
- SREBF2 (sterol regulatory element binding transcription factor 2)
- SRSF1 (serine and arginine rich splicing factor 1)
- STAR (steroidogenic acute regulatory protein)
- STARD4 (StAR related lipid transfer domain containing 4)
- TAFAZZIN (tafazzin, phospholipid-lysophospholipid transacylase)
- TNF (tumor necrosis factor)
- TWIST1 (twist family bHLH transcription factor 1)
- WNT4 (Wnt family member 4)
- XBP1 (X-box binding protein 1)
- ZBTB20 (zinc finger and BTB domain containing 20)

Gene set: GOBP_POSITIVE_REGULATION_OF_LIPID_METABOLIC_PROCESS
positive regulation of lipid metabolic process
Exact source: GO:0045834
